microRNA set: Tmcc3
Species: Mus musculus
Database: miEAA, miRTarBase mature

microRNAs (5):
- mmu-miR-1897-5p
- mmu-miR-211-5p
- mmu-miR-378b
- mmu-miR-129-5p
- mmu-miR-204-5p
